Gene list: Enlarged Otoliths MP:0003143
Species: Mus musculus
Database: Enrichr library MGI Mammalian Phenotype Level 4 2024
Set type: genes associated with a phenotype
Resource: http://www.informatics.jax.org/

Genes (9):
Atg4b, Atg5, Kit, Oc90, Pcdh15, S1pr2, Slc26a4, Tecta, Zeb1
